G protein-coupled purinergic nucleotide receptor activity
Bos taurus, Gene Ontology annotations

Combining with a purine nucleotide and transmitting the signal across the membrane by activating an associated G-protein; promotes the exchange of GDP for GTP on the alpha subunit of a heterotrimeric G-protein complex.

Identifier: GO:0045028
Synonyms: G protein coupled purinergic nucleotide receptor activity; G-protein coupled purinergic nucleotide receptor activity; purinergic nucleotide receptor activity, G protein coupled; purinergic nucleotide receptor activity, G-protein coupled
Parent terms: is a purinergic nucleotide receptor activity; is a G protein-coupled receptor activity
Child terms with annotated genes: G protein-coupled ADP receptor activity (2); G protein-coupled ATP receptor activity (2)
Aspect: molecular function
Evidence codes: IBA biological aspect of ancestor; IEA electronic annotation

Genes annotated directly (5):
- GPR171 (G protein-coupled receptor 171): enables, IBA
- GPR34 (G protein-coupled receptor 34): enables, IBA
- GPR87 (G protein-coupled receptor 87): enables, IEA; IBA
- P2RY14 (purinergic receptor P2Y14): enables, IEA; IBA
- PTAFR (platelet activating factor receptor): enables, IBA

Genes annotated directly: enables, IEA (7):
P2RY13, P2RY4, LOC101908107, P2RY2, P2RY1, P2RY6, P2RY12

Further genes annotated to more specific terms (1):
- P2RY11 (purinergic receptor P2Y11)
